microRNA set: protein kinase inhibitor activity
Species: Mus musculus
Database: miEAA, miRPathDB GO Molecular function mature

microRNAs (3):
mmu-miR-206-3p mmu-miR-222-3p mmu-miR-1a-3p
